Organism: Homo sapiens
Source: Enrichr library Rare Diseases AutoRIF ARCHS4 Predictions
Set type: genes associated with a disease
Resource: https://amp.pharm.mssm.edu/geneshot/

Genes (200):
ABCD1, ACSL1, ALB, ALDH4A1, AMBP, ANAPC2, ANXA11, AP5B1, APH1A, APOA5, APOC1, APOH, ARAP1, ARG1, ARHGAP4, ARHGEF2, ARPC1B, ASGR2, ATF5, ATXN2L, BAG6, BCL3, C2, C4A, C8A,
C8B, CAPZB, CD68, CEBPB, CERS2, CFB, CHMP4B, CLASRP, CLCN7, CMTR1, CPB2, CREG1, CSK, CTDSP1, CTSH, CTSZ, CYBA, CYP27A1, CYTH1, DCAF15, DENND4B, DIAPH1, DNM2, DOCK2, DPP7,
EFHD2, EHBP1L1, EHD1, ELF4, ELL, EML3, F11, FBRS, FCGRT, FERMT3, FGA, FGL1, FLII, FURIN, GAA, GAK, GMIP, GNAI2, GPSM3, GRAMD1A, GRINA, GRK2, GRK6, GRN, HCK,
HCLS1, HIRA, HLA-A, ICAM1, IGF2R, IKBKG, IL4R, IRF5, ISY1-RAB43, ITIH1, ITIH3, ITIH4, KHNYN, KIAA2013, KLF13, LAMP1, LAPTM5, LCP1, LGALS9, LILRB2, LITAF, LYN, MAN2B1, MAP2K3, MAP3K11,
MAPKAPK2, MAT1A, MBL2, MGAT1, MOGS, MYO1G, MYO9B, NADK, NBEAL2, NCF1C, NCF2, NCKAP1L, NFKB2, NFKBIE, NINJ1, NOP9, NUCB1, NUP210, OAZ1, OGFR, ORM1, ORM2, OSCAR, PACSIN2, PAH,
PARP10, PBX2, PCK2, PIK3AP1, PIK3R5, PILRA, PIM3, PLEKHO2, POR, PPIF, PPP6R1, PRKCD, PROC, PSAP, PTPN6, RAB35, RAB5C, RAPGEF1, RELB, RHOG, RIN3, RP5-966M1.6, RPS6KA1, RXRA, SART1,
SBNO2, SDF4, SEPHS2, SEPTIN9, SERPINA1, SERPINF2, SH3BP1, SIGLEC9, SIPA1, SLC15A3, SLC38A10, SLC43A3, SMARCD2, SMG5, SPI1, SQOR, ST6GAL1, STAT5A, STAT6, STK40, STXBP2, SUN2, SYVN1, SZRD1, TAP1,
TCIRG1, TGFB1, THEMIS2, TICAM1, TLN1, TMBIM1, TMC6, TMEM259, TNFRSF14, TNFRSF1B, TNIP1, TOM1, TRIM25, TYK2, TYMP, U2AF2, UNC13D, UNC93B1, UPF1, USF2, VASP, WAS, WDR81, XAB2, ZC3H12A

Gene set: Glucosephosphate isomerase deficiency
